Organism: Homo sapiens
Source: Enrichr library Jensen TISSUES
Set type: genes or proteins expressed in a tissue or cell type
Resource: http://tissues.jensenlab.org/

Genes (14):
PTPRS, VCAN, TNR, HAPLN4, CALB2, CALB1, BCAN, HAPLN2, HAPLN3, NCAN, PVALB, ACAN, CHST10, HAPLN1

Gene list: Perineuronal_net
